Gene set: PMC6143874 F2
Species: Homo sapiens
Database: Enrichr library PFOCR Pathways 2023
Study: PMC6143874
Set type: genes read from a pathway figure of a published paper
Resource: https://pfocr.wikipathways.org/

Genes (12):
TH, CRTC2, RAB43, FOXO1, TGFB1, PDX1, EZH2, SMAD7, CDK2, CDK4, BRAF, IGF1
